Organism: Mus musculus
Source: DIANA-TarBase v9

Targets supported by HITS-CLIP (4):
Itgb3, Osgin2, Pnisr, Tap1

microRNA: mmu-miR-670-3p
